Organism: Homo sapiens
Source: Harmonizome dataset HuGE Navigator Gene-Phenotype Associations
Set type: phenotype
Association: gene-phenotype associations by automated GWAS curation
Measurement: genetic association by text-mining

Genes (47):
- IL1B (interleukin 1 beta)
- IL1RN (interleukin 1 receptor antagonist)
- FPR1 (formyl peptide receptor 1)
- HLA-DRB1 (major histocompatibility complex, class II, DR beta 1)
- FGFR1OP2 (FGFR1 oncogene partner 2)
- IL12RB2 (interleukin 12 receptor subunit beta 2)
- FCAR (Fc alpha receptor)
- TNFRSF11B (TNF receptor superfamily member 11b)
- TLR4 (toll like receptor 4)
- IL1R1 (interleukin 1 receptor type 1)
- SERPINE1 (serpin family E member 1)
- IL4 (interleukin 4)
- CALCR (calcitonin receptor)
- IL2 (interleukin 2)
- NAT2 (N-acetyltransferase 2)
- IL1R2 (interleukin 1 receptor type 2)
- FCGR3A (Fc gamma receptor IIIa)
- TNFRSF1B (TNF receptor superfamily member 1B)
- IL4R (interleukin 4 receptor)
- TNFSF11 (TNF superfamily member 11)
- FCGR3B (Fc gamma receptor IIIb)
- MMP3 (matrix metallopeptidase 3)
- MMP1 (matrix metallopeptidase 1)
- IL17A (interleukin 17A)
- PLAU (plasminogen activator, urokinase)
- IL10 (interleukin 10)
- TNF (tumor necrosis factor)
- TNFRSF11A (TNF receptor superfamily member 11a)
- ESR1 (estrogen receptor 1)
- MMP13 (matrix metallopeptidase 13)
- FGB (fibrinogen beta chain)
- FCGR2A (Fc gamma receptor IIa)
- HLA-DRB3 (major histocompatibility complex, class II, DR beta 3)
- MBL2 (mannose binding lectin 2)
- TNFRSF1A (TNF receptor superfamily member 1A)
- HLA-C (major histocompatibility complex, class I, C)
- VDR (vitamin D receptor)
- CD14 (CD14 molecule)
- HLA-B (major histocompatibility complex, class I, B)
- HLA-DQB1 (major histocompatibility complex, class II, DQ beta 1)
- FCGR2B (Fc gamma receptor IIb)
- HLA-DRB4 (major histocompatibility complex, class II, DR beta 4)
- HLA-A (major histocompatibility complex, class I, A)
- IL1A (interleukin 1 alpha)
- HLA-DRB5 (major histocompatibility complex, class II, DR beta 5)
- IL6 (interleukin 6)
- TGFB1 (transforming growth factor beta 1)

Gene set: Alveolar Bone Loss
